Disease: osteogenesis imperfecta, type 20
Species: Homo sapiens
Database: GenCC gene-disease validity submissions
Identifier: MONDO:0032846

Genes (1):
- MESD (mesoderm development LRP chaperone): strong (autosomal recessive, Labcorp Genetics (formerly Invitae)) PMID:31564437; strong (autosomal recessive, G2P) PMID:31564437; strong (autosomal recessive, PanelApp Australia) PMID:31564437
